spinocerebellar ataxia 15
Xenopus laevis, Alliance of Genome Resources disease annotations

An autosomal dominant cerebellar ataxia that is characterized by progressive ataxia, nystagmus, dysarthria and dysphagia, has material basis in mutation in the ITPR1 gene.

Identifier: DOID:0050965
Synonyms: SCA15; SCA16; spinocerebellar ataxia 16; spinocerebellar ataxia type 15; spinocerebellar ataxia type 15/16; spinocerebellar ataxia type 16
Parent terms: is a autosomal dominant cerebellar ataxia
Evidence codes: IEA electronic annotation

Associated genes (2):
- itpr1.L (inositol 1,4,5-trisphosphate receptor type 1 L homeolog): implicated via orthology, IEA based on ITPR1 (Hsa)
- itpr1.S (inositol 1,4,5-trisphosphate receptor type 1 S homeolog): implicated via orthology, IEA based on ITPR1 (Hsa)
